Organism: Homo sapiens
Source: ChEA3 tissue library, endocrine glands
Content: genes co-expressed with the factor in samples of this tissue

Co-expressed genes (300):
AC004754.3, UNC93B6, CYCSP34, ZNF658B, PCDHB3, RP11-643G16.3, RP11-552E4.3, H1-7, GPAA1P1, PRG2, RP11-1110J8.1, RP11-157L3.9, NMUR2, KRT18P18, RP11-261C10.8, RP11-809H16.3, DEFB122, OR2Z1, OR2AT4, AP000949.1, RP11-1360M22.2, RP11-639F1.2, AC012354.8, RP11-432M8.5, MMP26,
RP11-207F8.1, PRAMEF34P, RPL23AP21, SNRPGP15, RP11-1081L13.5, PARP4P1, OOSP2, FOXD4L4, KRTAP12-1, KRT18P62, MTATP6P15, RP11-551G24.3, RP11-616K22.1, GARIN3P1, VCY, VCY1B, LILRP2, RP11-321E2.2, AGGF1P1, KRT36, RP11-432B6.3, NOS2P1, SLC9B1P1, SLC9B1P2, GUCA1B,
RP11-113D6.3, RP11-588D3.1, RP11-578F21.4, SUN5, RP3-389A20.5, SVOPL, RP11-626K17.5, RP11-776K3.1, BDP1P, OCM2, SLC6A6P1, NF1P12, RP11-109E12.4, GPR20, STSP1, AC090960.1, CDY6P, IL1RAPL2, FAM187B, SETP10, PRSS16, CICP24, RP11-110J1.2, CT45A5, CICP17,
ZNF603P, LYPD2, NANOS2, ZNF705B, KCNK4, RP11-582E3.4, OR51B6, Z95704.3, CTC-479C5.6, PTPN2P1, METTL24, AGGF1P10, RP11-333E13.2, RP11-433C9.3, RP11-1180F24.1, SLC25A31, MBD3L2, RP11-332L8.1, RP11-676F20.2, RP13-638C3.6, NANOGP5, PKD2L1, RP4-682C21.2, NCAPGP1, NPM1P8,
VN1R110P, MTCO3P15, GS1-124K5.9, SI, TPM3P1, KRT18P63, KRT8P15, KRT33B, RP5-837I24.5, RP11-492I2.1, AC006335.2, LRRCC1, RNASEH2CP1, RP11-449D8.3, RP11-529A4.9, ZSWIM5, RP11-358N4.5, RP11-107G24.3, PRSS57, AC093162.5, ANXA2R, GS1-388B5.3, SFTA2, THAP12P6, BBS12,
TMEM232, TAS1R2, RP11-375N15.1, AOX3P, RFESDP1, BNIP3P26, BORCS6, UNG, RPL7P61, GOLGA6L6, NFKBIL1, NIP7P3, NUDT8, MAGEB6, RP11-488L18.3, FXYD4, ASCL3, ACSM1, ALDH9A1, FZD2, RP11-44N12.4, RP11-505K9.3, CTD-2262B20.1, KNOP1P2, CSPG4P4Y,
CSPG4P3Y, HARS2, ZNF658, CRHBP, ANKRD35, TRIM43B, NME5, RNASE7, SYT10, AC005477.1, TRPV5, PPP1R26P4, C19orf18, RP11-344N10.4, SLC9B1P4, ZNF444P1, KCNK9, CHRNA10, RP3-405J10.5, RP11-101E19.8, FRG1EP, AK8, CTC-281F24.5, FAM217A, MTATP6P3,
BPIFA3, KRTAP5-5, AC009945.4, MED29, CALM1P1, ZNF726, ANGPTL3, RP4-535B20.2, RP11-1166P10.6, FTLP13, MTCO1P52, ADAM20P2, PPP3R2, LIM2, RP1-85D24.2, VWA5A, TAB1, RP11-1134I14.4, RPL18AP14, ERMARD, CAAP1, FDPSP6, DDX1, IRGC, RPS3AP44,
TSPAN16, AP000889.1, RP11-267D19.2, CYCSP51, SLC6A10P, CTD-2054N24.1, DYNLRB2, RP1-85D24.3, ECSCR, RPS3AP54, XXYAC-YM21GA2.1, AQP12B, FAM47C, AMIGO1, FAM201B, B3GALT6, PPIAP9, RP11-75A9.1, RPL21P5, RP11-558F24.2, ASS1P7, RPTN, ELL2P2, AC012513.4, SERPIND1,
COL25A1, TRIM32, OPN1SW, RP11-566K19.9, RP11-526D8.11, CICP9, BEX5, DLX4, PPP2R5E, RP11-85G20.2, PDHA1, TRAM1L1, BCAS2P1, ATP5MGP4, ZXDB, TRMO, ATP5F1AP8, TRIM26, KLK15, RP11-15B17.2, ADM5, REG1CP, MCRS1, HTATIP2, SLC35A4,
C10orf88, AK3, TSEN34, CPLANE2, CROT, PTP4A1P7, HNRNPA0, FOXJ2, PFKFB1, TCEA1P4, RP11-89K10.2, ORM1, XXCOS-LUCA11.5, CFAP184, C1QTNF5, CBLN2, DNM1P34, ANXA9, NPM1P29, CLCA4, AF131216.1, DLL1, SMIM15, MRPL45, SMG7,
ATG4C, C2CD4D, DYNC2I2, SPMAP2, TNIP2, ZBTB4, ABCF2P1, ZNF575, AK2P2, OR52E7P, REXO4, SPTSSB, SULT4A1, FABP6, CYB5R1, BEX4, TMEM9B, NUDCD3, AL138479.3, AGPAT1, NHLRC1, HIRIP3, TEX261, GLE1, GJD3

Transcription factor: NRL (neural retina leucine zipper)
